# regulation of single strand break repair (GO:1903516)

Organism: Rattus norvegicus
Source: miEAA, GO Annotations indirect mature

microRNAs (2):
rno-miR-7a-5p, rno-miR-7b
